Organism: Homo sapiens
Source: miEAA, miRBase Seed family mature

microRNAs (1):
- hsa-miR-409-3p

microRNA set: AAUGUUG
